ZNF765 (zinc finger protein 765)
Homo sapiens, ChEA3 tissue library, colon

Content: genes co-expressed with the factor in samples of this tissue

Co-expressed genes (300):
ZNF383, KCNB1, CSPG4P12, CCDC125, FRRS1L, HELB, ZNF891, ZNF26, RP11-307A17.2, ZNF562, RP11-586D19.1, SLC35E3, SCAND2P, PGBD4, MTO1, FAM228B, SSTR2, ZNF527, ZNF850, RPS6KA5, ASB3, FRK, WTIP, HNRNPA1P54, PUS7L,
MLANA, TMEM212, WDR31, ZNF788P, ZNF506, ZNF382, INTU, ZNF793, SAG, TSPAN10, USP8, ZNF445, ZNF8, ZNF766, NANOG, ZSCAN30, CCDC122, AL023806.1, FAM221A, WDPCP, ZNF670-ZNF695, DNAL1, CFAP74, KYNU, GALR1,
NEDD4, CYB5R5, NME7, MYLK3, TMEM192, C2orf81, ZBTB8B, KIAA1328, RPAP2, YIPF4, ZBTB8A, AGO3, FAM227A, C2orf92, MIPOL1, ZNF431, MPV17L, ADAMTSL3, CLN5, TYW5, TPTE2P2, KIAA2012, MCF2L2, ZNF426, AC156455.2,
ATXN3, ODF2L, FAM241A, ZNF19, NPFFR1, ZNF726, AC110926.4, CTD-2311M21.2, SVOP, OLA1P3, TMEM45A, MORC4, HTN1, STK33, ZFP14, ZNF675, EYS, SLC36A2, ZNF713, SMAD2, TEX9, ORC4, RP11-169L17.3, SHISA9, FTO,
ZNF470, ZNF774, CTD-2554C21.2, P2RX5-TAX1BP3, RP11-646I6.3, FAM153CP, UNC80, PLEKHA5, KLRD1, XRCC2, ZNF283, MTRFR, YWHAQP5, KCNA7, ZNF347, TTC7B, CFAP251, KIR3DX1, TRIM73, DENND2C, SLC4A5, CFAP97D1, RP11-124L9.2, CA5B, XKR4,
GPALPP1, SLC47A1, TRMT9B, PKD1L2, XPNPEP3, MAB21L3, CYP4F8, ZNF554, SFXN2, KIF6, ZNF385C, USP49, SLC27A5, RP11-624J6.2, ABRAXAS1, ATP6V0A2, GOLGA8R, CCDC144A, CA14, HTN3, CACNA1A, LDHAL6CP, METTL21A, CEACAM22P, CYSLTR1,
GTF2IP7, ADAM32, TRIM72, DLEU1, LCLAT1, GABPB2, RAD51D, CA5A, ZNF667, WHAMMP3, LRCH3, ZNF557, ZNF225, MORN3, ZNF419, CFAP221, CYP1A2, SRD5A1, RILPL1, CRX, NOS2P3, ZNF791, RIPPLY3, POU5F2, CACNG8,
TMEM116, ZNF169, CFAP92, CYP3A43, AS3MT, TOGARAM2, LYRM7, TCF23, CCDC90B, SCD5, ZNF490, NRDE2, CCDC30, NKAP, RHD, HNRNPA1P40, KCNG4, ZNF611, SBF2, ZDHHC15, PPIP5K2, TMEM182, FGF13, SLC4A8, AACS,
SCLY, ACBD7, AC007040.11, ZNF101, SPEF2, C12orf76, CIMIP5, PXMP4, SLC19A4P, DNAAF1, PLEKHD1, RNF115, AKR1B15, CNKSR3, RP5-1000K24.2, CTD-2521M24.4, ADGRD2, GADL1, ZNF605, LYRM4, C8orf34, ZNF665, CFAP54, CATSPER2, RP11-77H9.1,
RP11-570L14.1, CFAP107, SOD2, DMC1, EFCAB3, ARL10, ATP9B, PCDHA4, SLC16A10, METTL8, MAS1, PLA2G2C, C15orf40, ASTN2, TBC1D32, PDE6A, TCTN1, RP11-9J18.1, KAT7, FLG2, ARHGAP28, CTC-539A10.7, TIGD1, SCAI, ZFP82,
DNAJC10, SLC26A8, METTL6, VWA5B1, KPNA5, TMC2, AP4S1, KRTAP9-6, C5AR2, PDE11A, MMS22L, DRC8, TERB1, RP11-74M13.4, SFT2D2, SLITRK5, SLC1A6, TTC34, USP33, PTGR2, CRPPA, RP11-111M22.2, ZNF519, SEC14L6, LRIG2,
LRRC57, SPATA6L, CEP43, MAGI2, ZNF480, ZNF430, CHST12, ZNF37BP, ZNF99, TMEM78, RP1-34L19.1, ZNF280D, KIN, FAM186A, CFAP69, OPA3, AP006285.1, AP006285.2, PIAS2, RP11-10O17.1, ZNF37A, GVQW1, NPAP1, TCTN2, ZNF268
